Disease: Mouth Neoplasms
Species: Mus musculus
Database: Rat Genome Database disease ontology annotations
Description: Tumors or cancer of the MOUTH.
Identifier: DOID:9007364
Synonyms: Cancer of Mouth; Cancer of the Mouth; Mouth Cancer; Mouth Cancers; Mouth Neoplasm; Oral Cancer
Parent terms: is a mouth disease; is a Head and Neck Neoplasms
Child terms with annotated genes: oral cavity cancer (142); Salivary Gland Neoplasms (56); Tongue Neoplasms (74); Lip Neoplasms (3); oral mucosa leukoplakia (18)
Evidence codes: EXP inferred from experiment; IMP mutant phenotype; ISO sequence orthology

Genes annotated directly (65):
- Pgam1 (phosphoglycerate mutase 1): ISO from CTD PMID:15274141
- Fga (fibrinogen alpha chain): ISO from CTD PMID:16239339
- Hoxd11 (homeobox D11): ISO from CTD PMID:22227861
- Sod2 (superoxide dismutase 2, mitochondrial): ISO from CTD PMID:12543247 | susceptibility, ISO PMID:21940907
- Nras (Nras proto-oncogene, GTPase): disease progression, ISO PMID:17708355
- Lamc3 (laminin gamma 3): ISO from CTD PMID:27749845
- Ercc2 (excision repair cross-complementing rodent repair deficiency, complementation group 2): susceptibility, ISO PMID:17290401
- Hmgcs2 (3-hydroxy-3-methylglutaryl-Coenzyme A synthase 2): ISO from CTD PMID:27816970
- Gpn1 (GPN-loop GTPase 1): ISO from CTD PMID:27749845
- Kras (Kras proto-oncogene, GTPase): ISO from CTD PMID:19435901
- Rack1 (receptor for activated C kinase 1): ISO from CTD PMID:15274141
- Plau (plasminogen activator, urokinase): ISO PMID:15356878
- Fubp1 (far upstream element (FUSE) binding protein 1): ISO PMID:32481602
- Adh1 (alcohol dehydrogenase 1 (class I)): ISO from CTD PMID:15138216
- Ndrg1 (N-myc downstream regulated gene 1): ISO from CTD PMID:22972152
- Vdac2 (voltage-dependent anion channel 2): ISO from CTD PMID:15274141
- Hspa8 (heat shock protein family A (Hsp70) member 8): ISO from CTD PMID:15274141
- Gm40318 (predicted gene, 40318): ISO from CTD PMID:31066245
- Sirt3 (sirtuin 3): ISO from CTD PMID:21472714
- Ets1 (Ets proto-oncogene 1, transcription factor): disease progression, ISO PMID:17708355
- Cyp1b1 (cytochrome P450, family 1, subfamily b, polypeptide 1): ISO from CTD PMID:22114726
- Adh7 (alcohol dehydrogenase 7 (class IV), mu or sigma polypeptide): ISO from CTD PMID:18500343
- Cldn1 (claudin 1): ISO from CTD PMID:33665778
- Anxa2 (annexin A2): ISO from CTD PMID:15274141
- Tiam1 (T cell lymphoma invasion and metastasis 1): ISO from CTD PMID:27862620
- Ptk2 (PTK2 protein tyrosine kinase 2): ISO from CTD PMID:25199511
- Anxa1 (annexin A1): ISO from CTD PMID:15274141
- Eno1 (enolase 1, alpha non-neuron): ISO from CTD PMID:15274141
- Serpinb3d (serine (or cysteine) peptidase inhibitor, clade B (ovalbumin), member 3D): ISO from CTD PMID:15274141
- Clptm1l (CLPTM1-like): ISO from CTD PMID:27749845
- Cbr3 (carbonyl reductase 3): ISO PMID:19088887
- Umps (uridine monophosphate synthetase): ISO from CTD PMID:16757204
- Erbb3 (erb-b2 receptor tyrosine kinase 3): ISO PMID:17704947
- Gm13377 (predicted gene 13377): ISO from CTD PMID:17599052
- Cdkn2a (cyclin dependent kinase inhibitor 2A): ISO from CTD PMID:24991542
- Ccl2 (C-C motif chemokine ligand 2): ISO from CTD PMID:25199511
- Akap11 (A kinase anchor protein 11): ISO PMID:15849745
- Hoxd10 (homeobox D10): ISO from CTD PMID:22227861
- Mgmt (O-6-methylguanine-DNA methyltransferase): ISO from CTD PMID:24991542
- Sfn (stratifin): ISO from CTD PMID:15274141
- Erbb2 (erb-b2 receptor tyrosine kinase 2): ISO PMID:17704947
- Anxa5 (annexin A5): ISO from CTD PMID:15274141
- Tpi1 (triosephosphate isomerase 1): ISO from CTD PMID:15274141
- Lgals7 (lectin, galactose binding, soluble 7): ISO from CTD PMID:15274141
- Hras (Hras proto-oncogene, GTPase): ISO PMID:19283661; ISO from CTD PMID:24224046
- Cryab (crystallin, alpha B): ISO from CTD PMID:15274141
- Tsc1 (TSC complex subunit 1): ISO from CTD PMID:18538015
- Icam1 (intercellular adhesion molecule 1): ISO from CTD PMID:24069166
- Ppia (peptidylprolyl isomerase A): ISO from CTD PMID:15274141
- Nampt (nicotinamide phosphoribosyltransferase): ISO from CTD PMID:28501332
- Atp7b (ATPase, copper transporting, beta polypeptide): ISO from CTD PMID:12509969
- Tsc2 (TSC complex subunit 2): ISO from CTD PMID:18538015
- Ptgs2 (prostaglandin-endoperoxide synthase 2): ISO from CTD PMID:12969226; ISO PMID:20051374
- Dspp (dentin sialophosphoprotein): ISO from CTD PMID:21103065
- Il18 (interleukin 18): ISO from CTD PMID:24349532
- Pik3ca (phosphatidylinositol-4,5-bisphosphate 3-kinase catalytic subunit alpha): ISO from CTD PMID:24224046
- Gapdh (glyceraldehyde-3-phosphate dehydrogenase): ISO from CTD PMID:15274141
- Mrpl13 (mitochondrial ribosomal protein L13): ISO from CTD PMID:15274141
- Ccr2 (C-C motif chemokine receptor 2): susceptibility, ISO PMID:21570337
- Xrcc1 (X-ray repair complementing 1): susceptibility, ISO PMID:17290401
- Hoxa5 (homeobox A5): ISO from CTD PMID:22227861
- Trp53 (transformation related protein 53): EXP from CTD PMID:19435901; IMP PMID:16778087; ISO PMID:17595763; 1 more
- Nat2 (N-acetyltransferase 2 (arylamine N-acetyltransferase)): susceptibility, ISO PMID:17290401
- Krt6b (keratin 6B): ISO from CTD PMID:15274141
- Hspb1 (heat shock protein family B (small) member 1): ISO from CTD PMID:15274141

Shown not to apply (1):
- Ccl2 : no association, ISO PMID:21570337

Further genes annotated to more specific terms (198):
Mcph1, Atm, Arpc1b, Efhd1, Aspm, Mier2, Vegfa, Itgb4, Gja1, Fanca, Gpx1, Tyms, Pot1a, Fanci, Isyna1, Ptgs1, Rad21, Mtus1, Tnf, Efnb2, Neto2, Anxa7, Ccnd1, Pdzk1, Brinp2,
St3gal4, Gpx4, Ddr1, Birc5, Fosb, Flt3, Notch1, Fancf, Gstp1, Wnt11, Slc24a3, Birc2, Prdx2, Snai1, Top2a, Gucy1a1, Hgf, Jag1, Jund, Gas2, Tlr5, Mir491, Aqp3, Chrnb4, Calr,
Bub1b, Ttr, Fancb, Slc7a11, Hes1, Marcks, Naip2, Igf1, Aldh1a1, Ctnnd1, Il6, Cbx2, Serpine1, Jak3, Fgfr4, Il13ra2, Il10, Ptgis, Cdkn1a, Cers1, Met, Gins2, Map2k4, Slc3a2, Daxx,
Fancl, Sdha, Espl1, Rictor, Fancc, Uchl1, Mark2, Mir222, Sox11, Mmp9, Tet2, Kmt2d, Irx4, Mir20a, Birc3, Rbfox2, Jun, Cyp1a1, Plcg1, Fgfr3, Krt14, Dnmt3b, Ezh2, Ddx3x, Slc7a5,
Zcchc8, Pcsk1n, Ager, Bcl2l1, Wdpcp, Gsk3b, Azgp1, Skp2, Dock6, Plag1, Cdc73, Dkc1, Mir155, Tinf2, Fancm, Pik3r1, Mthfr, Sox4, Gstt1, Abl1, Mir187, Aqp1, Ogg1, Agap2, Pygb,
Slc1a5, Axin1, Axin2, Junb, Gstm1, Cxcl15, Fosl1, Serpinf1, Terc, Il33, Gas6, Kdr, Cyp24a1, Il1rl1, Hp, Dtl, Camk2n1, Bcl11a, Fos, Atp6v1c1, Vegfc, Sod3, Il2, Angpt1, Krt15,
En1, Ifng, H2ax, Mlc1, Wnt5b, Ca12, Cyp2e1, Nuf2, Homer3, Btk, Cdh1, Fancg, Mir221, Adipoq, Prkd1, Krt5, Chaf1b, Fgf8, Egfr, Barhl2, Stat3, Cav2, Sox2, Son, Erbb4,
Gon4l, Cdkn2b, Fat1, Rela, Pecam1, Bhlhe41, Tert, Ddr2, Dapk1, Angpt2, Brinp3, Il1b, Arid2, Mt1, Igfbp2, Fosl2, Ptpn13, Vcan, Mir31, Bst2, Pten, Ada, Bcl2
